Organism: Homo sapiens
Source: Probes & Drugs

Targets (4):
- CTSB (cathepsin B): biochemical pActivity 5.89
- CTSL (cathepsin L): biochemical pActivity 6.84
- GDI1 (GDP dissociation inhibitor 1): inhibitor; covalent
- REP: inhibitor; covalent; biochemical pActivity 8.77

Compound: PF-00835231
